Organism: Mus musculus
Source: miEAA, miRTarBase mature

microRNAs (2):
mmu-miR-26a-5p, mmu-miR-15a-5p

microRNA set: Tmem164
